maintenance of mitotic sister chromatid cohesion (GO:0034088)
Rattus norvegicus, miEAA, GO Annotations indirect mature

microRNAs (2):
rno-miR-106b-5p, rno-miR-93-5p
